# rufinamide

Organism: Homo sapiens
Source: DrugCentral

Targets (11):
- CA5A (carbonic anhydrase 5A): pKi 6.46; enzyme
- SCN10A (sodium voltage-gated channel alpha subunit 10): blocker; mechanism of action; ion channel
- SCN11A (sodium voltage-gated channel alpha subunit 11): blocker; mechanism of action; ion channel
- SCN1A (sodium voltage-gated channel alpha subunit 1): blocker; mechanism of action; ion channel
- SCN2A (sodium voltage-gated channel alpha subunit 2): blocker; mechanism of action; ion channel
- SCN3A (sodium voltage-gated channel alpha subunit 3): blocker; mechanism of action; ion channel
- SCN4A (sodium voltage-gated channel alpha subunit 4): blocker; mechanism of action; ion channel
- SCN5A (sodium voltage-gated channel alpha subunit 5): blocker; mechanism of action; ion channel
- SCN7A (sodium voltage-gated channel alpha subunit 7): blocker; mechanism of action; ion channel
- SCN8A (sodium voltage-gated channel alpha subunit 8): blocker; mechanism of action; ion channel
- SCN9A (sodium voltage-gated channel alpha subunit 9): blocker; mechanism of action; ion channel
